Organism: Homo sapiens
Source: MSigDB 2026.2.Hs, GO biological process

Members (7):
NTN1, CD2AP, OPHN1, SDCBP, NRP1, P2RY12, SHTN1

Set: GOBP_SUBSTRATE_DEPENDENT_CELL_MIGRATION_CELL_EXTENSION
substrate-dependent cell migration, cell extension
Exact source: GO:0006930
